Transcription factor: Litaf (LPS-induced TN factor)
Species: Mus musculus
Database: TFLink, small-scale evidence

Targets (8):
- C1qbp (complement component 1, q subcomponent binding protein): inferred by curator [TRRUST]; PMID 22982415, 29087512
- Fgf10 (fibroblast growth factor 10): inferred by curator [TRRUST]; PMID 29087512, 23093675, 15175244
- Fgf8 (fibroblast growth factor 8): inferred by curator [TRRUST]; PMID 20214979, 29087512
- Flt4 (FMS-like tyrosine kinase 4): inferred by curator [TRRUST]; PMID 29087512, 23945394
- Mef2c (myocyte enhancer factor 2C): inferred by curator [TRRUST]; PMID 29087512, 22367967
- Pitx2 (paired-like homeodomain transcription factor 2): inferred by curator [TRRUST]; PMID 16556915, 20816801, 29087512
- Ripply3 (ripply transcriptional repressor 3): inferred by curator [TRRUST]; PMID 29087512, 21177346
- Ywhae (tyrosine 3-monooxygenase/tryptophan 5-monooxygenase activation protein, epsilon polypeptide): inferred by curator [TRRUST]; PMID 22982415, 29087512
